Organism: Homo sapiens
Source: Gene Ontology annotations
Aspect: biological process
Evidence codes: IBA biological aspect of ancestor; IEA electronic annotation; ISS sequence or structural similarity

Genes annotated directly (5):
- KCNQ1 (potassium voltage-gated channel subfamily Q member 1): involved in, IEA
- LRTOMT (leucine rich transmembrane and O-methyltransferase domain containing): involved in, ISS PMID:18794526
- PAFAH1B1 (platelet activating factor acetylhydrolase 1b regulatory subunit 1): involved in, IEA
- PDZD7 (PDZ domain containing 7): acts upstream of or within, ISS
- SLC4A7 (solute carrier family 4 member 7): involved in, IBA

Further genes annotated to more specific terms (9):
- ANKRD24 (ankyrin repeat domain 24)
- CLRN2 (clarin 2)
- MYO3B (myosin IIIB)
- PLS1 (plastin 1)
- REST (RE1 silencing transcription factor)
- SOD1 (superoxide dismutase 1)
- STRC (stereocilin)
- TPRN (taperin)
- WHRN (whirlin)

GO term: auditory receptor cell development
The process whose specific outcome is the progression of an auditory receptor cell over time, from its formation to the mature structure. Cell development does not include the steps involved in committing a cell to a specific fate.
Identifier: GO:0060117
Synonyms: auditory hair cell development
Parent terms: is a inner ear receptor cell development; part of inner ear auditory receptor cell differentiation
Child terms with annotated genes: auditory receptor cell morphogenesis (10)
